Organism: Canis lupus familiaris
Source: Gene Ontology annotations
Aspect: cellular component
Evidence codes: IBA biological aspect of ancestor; IEA electronic annotation

Genes annotated directly (6):
- A0A8I3S3G2: part of, IEA; IBA
- GINS1: part of, IEA; IBA
- GINS2: part of, IBA; IEA
- GINS3: part of, IBA; IEA
- GINS4: part of, IBA; IEA
- SLC5A8 (solute carrier family 5 member 8): part of, IEA

GO term: GINS complex
A heterotetrameric protein complex that associates with replication origins, where it is required for the initiation of DNA replication, and with replication forks.
Identifier: GO:0000811
Synonyms: Go, Ichi, Ni and San complex
Parent terms: is a DNA replication preinitiation complex; part of nuclear chromosome
